microRNA set: superoxide-generating NAD(P)H oxidase activity (GO:0016175)
Species: Homo sapiens
Database: miEAA, GO Annotations indirect mature

microRNAs (77):
hsa-miR-660-3p, hsa-miR-3137, hsa-miR-4289, hsa-miR-320a-3p, hsa-miR-3713, hsa-miR-6769a-3p, hsa-miR-4774-3p, hsa-miR-4469, hsa-miR-8055, hsa-miR-6756-3p, hsa-miR-6826-3p, hsa-miR-6740-3p, hsa-miR-106b-5p, hsa-miR-26b-5p, hsa-miR-7977, hsa-miR-6829-3p, hsa-miR-5087, hsa-miR-4446-5p, hsa-miR-211-5p, hsa-miR-3127-3p, hsa-miR-129-5p, hsa-miR-6509-3p, hsa-miR-34a-5p, hsa-miR-6849-3p, hsa-miR-2355-3p,
hsa-miR-6892-3p, hsa-miR-181a-2-3p, hsa-miR-623, hsa-miR-1282, hsa-miR-99b-5p, hsa-miR-99a-5p, hsa-miR-6791-3p, hsa-miR-148b-3p, hsa-miR-4755-5p, hsa-miR-204-5p, hsa-miR-6867-3p, hsa-miR-6887-3p, hsa-miR-182-3p, hsa-miR-4723-3p, hsa-miR-20b-3p, hsa-miR-3616-3p, hsa-miR-105-5p, hsa-miR-6795-3p, hsa-miR-6749-3p, hsa-miR-372-5p, hsa-miR-4646-3p, hsa-miR-500a-5p, hsa-miR-6769b-3p, hsa-miR-4287, hsa-miR-7113-3p,
hsa-miR-513b-3p, hsa-miR-5006-3p, hsa-miR-6734-3p, hsa-miR-205-5p, hsa-miR-6859-3p, hsa-miR-6812-3p, hsa-miR-8063, hsa-miR-3152-5p, hsa-miR-4748, hsa-miR-892a, hsa-miR-501-5p, hsa-miR-6845-3p, hsa-miR-4711-3p, hsa-miR-3183, hsa-miR-4464, hsa-miR-6832-3p, hsa-miR-4661-3p, hsa-miR-4640-3p, hsa-miR-6847-5p, hsa-miR-15b-5p, hsa-miR-9-5p, hsa-miR-7853-5p, hsa-miR-5193, hsa-miR-4668-3p, hsa-miR-4685-3p,
hsa-miR-3912-5p, hsa-miR-5007-5p
